Organism: Mus musculus
Source: Mouse Genome Informatics, Mammalian Phenotype annotations of single-gene genotypes

Genes whose perturbation gives this phenotype (1):
- Runx2 (runt related transcription factor 2): Runx2<tm1Mjo>/Runx2<+> PMID:9182764

Phenotype: pubis hypoplasia
decrease in the number of normal cells in normal arrangement in the pubis, typically resulting in decreased size
Identifier: MP:0004693
Synonyms: hypoplastic pubis; pubic bone hypoplasia
Parent terms: is a small pubis
